# GO0005639 integral to nuclear inner membrane

Organism: Homo sapiens
Source: miEAA, miRWalk GO mature

microRNAs (26):
hsa-miR-150-5p, hsa-miR-421, hsa-miR-27a-3p, hsa-miR-19b-3p, hsa-miR-24-3p, hsa-miR-186-5p, hsa-miR-101-3p, hsa-let-7b-5p, hsa-miR-181a-5p, hsa-miR-10a-5p, hsa-miR-23b-3p, hsa-miR-1-3p, hsa-miR-148a-3p, hsa-miR-335-5p, hsa-miR-10b-5p, hsa-miR-484, hsa-miR-340-5p, hsa-miR-155-5p, hsa-miR-22-3p, hsa-miR-196a-5p, hsa-mir-186, hsa-miR-182-5p, hsa-miR-130b-3p, hsa-miR-23a-3p, hsa-let-7d-5p,
hsa-miR-128-3p
